Organism: Homo sapiens
Source: Enrichr library PFOCR Pathways 2023
Set type: genes read from a pathway figure of a published paper
Resource: https://pfocr.wikipathways.org/

Genes (11):
AOC3, AOC1, GGPS1, LOX, TYR, MVP, AOC2, COMT, ACO1, CS, KLHL27

Gene set: PMC5033206 F6
Study: PMC5033206
